Factor: msl-1 (male-specific lethal 1) (part 3 of 3)
Species: Drosophila melanogaster
Database: GTRD 18.06
Method: at least one ChIP-seq meta-cluster of the factor in the promoter, -1000 to +100 bp from the transcription start site

Bound genes, continued:
MP1, Mpc1, Mpcp2, Mpp6, Mppe, Mps1, mr, mre11, mRF1, MRG15, MrgBP, Mrgn1, mri, mrj, Mrm2, mrn, mRNA-cap, MRP, Mrp4, Mrp5, mRpL1, mRpL10, mRpL11, mRpL12, mRpL13,
mRpL14, mRpL15, mRpL16, mRpL17, mRpL18, mRpL19, mRpL2, mRpL20, mRpL22, mRpL28, mRpL3, mRpL30, mRpL32, mRpL33, mRpL34, mRpL35, mRpL36, mRpL37, mRpL38, mRpL39, mRpL4, mRpL40, mRpL41, mRpL42, mRpL44,
mRpL45, mRpL46, mRpL47, mRpL48, mRpL49, mRpL50, mRpL51, mRpL52, mRpL53, mRpL54, mRpL55, mRpL9, mRpS10, mRpS11, mRpS14, mRpS16, mRpS17, mRpS18A, mRpS18B, mRpS18C, mRpS2, mRpS21, mRpS23, mRpS24, mRpS25,
mRpS26, mRpS28, mRpS29, mRpS30, mRpS31, mRpS34, mRpS35, mRpS6, mRpS9, mRRF2, Mrtf, mrva, ms(3)K81, msb1l, MSBP, msd1, msd5, Msh6, msi, msk, msl-1, msl-2, msl-3, msn, Msp300,
msps, mst, Mst36Fa, Mst85C, MTA1-like, Mtap, Mtch, mtd, mtDNA-helicase, mTerf5, MTF-1, mtgo, mth, mthl1, mthl10, mthl14, mthl2, mthl5, mthl9, Mtl, mtm, Mtmr6, MtnA, mTor, Mtp,
Mtpalpha, MTPAP, Mtpbeta, Mtr3, Mtr4, mts, mtsh, mtSSB, mTTF, mtTFB2, mu2, mub, muc, mud, Mul1, Mur11Da, Mur2B, mura, mus101, mus201, mus301, mus304, mus312, muskelin, mute,
Muted, Mvb12, Mvd, Mvk, Mvl, mxc, mxt, Myb, Mybbp1A, Myc, myd, Myd88, myo, Myo31DF, Myo61F, Myo95E, MYPT-75D, mys, N, Naa15-16, Naa20A, Naa20B, Naa30A, Naa40, Naa60,
Naa80, Nab2, nac, Nacalpha, nAChRalpha7, nAChRbeta3, NaCP60E, Nadk1a, Nadk1b, Nadk2, Nadsyn, Nagk, Naglu, nahoda, Nak, nan, nanos, NANS, Nap1, NaPi-III, Naprt, Nasp, NAT1, Naus, Naxd,
Naxe, Nazo, Nbr, NC2alpha, Nca, ncd, nclb, ncm, Nct, ND-13A, ND-13B, ND-15, ND-18, ND-19, ND-20, ND-23, ND-24, ND-30, ND-39, ND-49, ND-51, ND-75, ND-ACP, ND-AGGG, ND-ASHI,
ND-B12, ND-B14.5A, ND-B14.5B, ND-B14.7, ND-B15, ND-B16.6, ND-B17, ND-B18, ND-B22, ND-B8, ND-MLRQ, ND-MNLL, ND-MWFE, ND-PDSW, ND-SGDH, Ndae1, Ndc1, Ndc80, Ndf, Ndfip, NdufA3, NdufV3, neb, Neb-cGP, Nedd4,
Nedd8, nej, Nelf-A, NELF-B, Nelf-E, Nemp, nemy, Nep1, Nep7, Nepl4, Nepl8, nero, nes, nesd, NetA, neur, Neurl4, Nf-YA, Nf-YB, Nf-YC, Nf1, NFAT, ng4, Nhe3, NHP2,
NijB, Nin, ninaG, NiPp1, Nipped-A, Nipped-B, Nipsnap, NitFhit, nito, NK7.1, NKAIN, NLaz, Nle, Nlp, nmd, Nmd3, Nmda1, Nmdmc, nmdyn-D6, Nmnat, nmo, Nmt, Nnf1a, Nnf1b, Nnk,
NO66, noc, Noc2, Noc3, nocte, nod, noi, nolo, nom, Non1, Non2, Non3, nonA, nonA-l, nonC, Nop10, Nop17l, nop5, Nop56, Nop60B, nopo, Nopp140, norpA, Nost, not,
Not1, Not10, Not11, Not3, Np, NP15.6, Npc1a, Npc2a, Npc2b, Npc2e, Nph, Npl4, Nprl3, Nrd1, Nrg, nrv1, nrv2, Nrx-1, Nrx-IV, Ns1, Ns2, Ns3, NSD, Nse1, Nse4,
Nsf2, nsl1, nSMase, nst, Nsun2, Nt5a, Nt5b, Nt5c, Ntan1, ntc, Ntf-2, Ntf-2r, Nthl1, Ntmt, NTPase, NtR, Nuak, nub, Nubp2, Nubpl, NUCB1, nudC, nudE, nuf, Nuf2,
Nufip, Nulp1, numb, Nup107, Nup133, Nup153, Nup154, Nup188, Nup205, Nup214, Nup35, Nup358, Nup37, Nup43, Nup44A, Nup50, Nup54, Nup58, Nup62, Nup75, Nup93-1, Nup93-2, Nup98-96, Nurf-38, nvy,
nwk, Nxf3, nxf4, oaf, Oat, Oatp30B, Oatp58Dc, Oatp74D, obe, Obp18a, Obp47b, Obp56b, Obp93a, Obsc, oc, ocm, Ocrl, Oda, Odc1, Odj, OdsH, Oga, Ogdh, Ogg1, ogre,
ohgt, okr, omd, ome, opa, Opa1, Opbp, opm, Optix, or, Or59a, Or67b, Orai, orb, orb2, Orc2, Orc3, Orc4, Orc5, Orc6, Orcokinin, orion, ORMDL, Orp8, osa,
Osbp, Oseg5, Oseg6, osi, Osi17, Osi2, Osi8, osp, Ost48, OstDelta, Ostgamma, osy, Ote, ova, ox, OXA1L, oys, p, p115, p120ctn, p23, p24-1, P32, p38a, p38b,
p47, p53, P58IPK, P5CDh1, P5cr-2, pAbp, Pabp2, pad, Paf-AHalpha, Paics, pain, Paip2, Pak, Pak3, Pal1, pall, pan, PAN2, PAN3, Panx, papi, PAPLA1, Papss, Papst2, par-1,
par-6, Parg, Paris, park, parvin, pasi1, pasi2, Pask, Past1, Pat1, path, Patj, Patr-1, Patronin, Patsas, pav, Pax, pbl, Pbp45, Pbp49, Pbp95, Pc, Pcf11, pch2, PCID2,
Pcif1, pck, Pcl, pcm, Pcmt, PCNA, pcs, pcx, Pcyt1, PDCD-5, Pdcd4, Pde11, Pde6, Pde8, Pde9, pdgy, Pdhb, Pdk, pdm2, Pdp, Pdp1, Pdrg1, pds5, Pdss2, Pdxk,
PDZ-GEF, pea, Pect, Pef, PEK, pelo, pen-2, peng, Pep, Pex1, Pex10, Pex11c, Pex12, Pex13, Pex14, Pex16, Pex19, Pex2, Pex5, Pex6, Pez, Pfas, Pfdn1, Pfdn4, Pfdn5,
Pfdn6, Pfk, Pfrx, Pgam5, Pgant1, Pgant3, Pgant35A, Pgant4, Pgant5, Pgant6, Pgant7, PGAP1, PGAP2, PGAP3, PGAP5, pgc, Pgd, Pgi, Pgk, Pgls, Pglym78, PGRP-LA, PGRP-LE, PGRP-LF, PGS1,
ph-d, ph-p, Phae1, Phb1, Phb2, PheRS-m, Phf5a, Phf7, PhKgamma, Phm, pho, phr, phr6-4, Phs, phtf, PI31, Pi3K21B, Pi3K59F, Pi3K68D, Pi3K92E, Pi4KIIalpha, Pi4KIIIalpha, pic, PICK1, pico,
pie, Piezo, Pif1, Pif1A, Pif1B, PIG-B, PIG-C, PIG-F, PIG-G, PIG-H, PIG-K, PIG-L, PIG-M, PIG-N, PIG-O, PIG-P, PIG-Q, PIG-T, PIG-U, PIG-V, PIG-Wa, PIG-Wb, PIG-X, PIG-Z, Pig1,
pigeon, pigs, Pih1D1, pim, Pink1, Pino, pins, pinta, pippin, pira, Pis, Pisd, pit, pita, Pits, Pitslre, pix, pk, Pka-C1, Pka-C3, Pka-R1, Pka-R2, pkaap, Pkc53E, Pkc98E,
Pkn, Plap, Plc21C, PLCXD, Pldn, Plekhm1, PlexA, PlexB, Pli, pll, Plod, Plp, plu, plum, plx, Plzf, PMCA, Pms2, Pmvk, pn, Pngl, PNKP, Pnn, PNPase, pnr,
pnt, pnut, PNUTS, Poc1, pod1, poe, Pof, PolA1, PolA2, PolD1, PolD2, PolD3, POLDIP2, PolE1, PolE2, PolE4, PolG2, PolI, polo, PolQ, Polr1A, Polr1D, Polr1E, Polr1H, Polr2A,
Polr2B, Polr2C, Polr2D, Polr2E, Polr2F, Polr2H, Polr2I, Polr2J, Polr2K, Polr2L, Polr2M, Polr3A, Polr3B, Polr3C, Polr3D, Polr3E, Polr3F, PolrMT, polybromo, PolZ1, PolZ2, Pomp, pon, Pop1, Pop2,
Pop4, Pop5, porin, POSH, pot, Pp1-87B, Pp1alpha-96A, Pp2A-29B, Pp2B-14D, Pp2C1, Pp4-19C, Ppa, ppan, Ppat-Dpck, Ppcdc, Ppcs, Pph13, ppk29, ppk5, ppl, Ppn, Ppox, PPP1R15, PPP4R2r, pps,
Ppt1, Ppt2, PpV, pr, prage, PRAS40, Prat, prd1, pre-mod(mdg4)-AA, pre-mod(mdg4)-AB, pre-mod(mdg4)-AD, pre-mod(mdg4)-AE, pre-mod(mdg4)-B, pre-mod(mdg4)-C, pre-mod(mdg4)-E, pre-mod(mdg4)-G, pre-mod(mdg4)-H, pre-mod(mdg4)-I, pre-mod(mdg4)-J, pre-mod(mdg4)-K, pre-mod(mdg4)-L, pre-mod(mdg4)-N, pre-mod(mdg4)-O, pre-mod(mdg4)-P, pre-mod(mdg4)-T,
pre-mod(mdg4)-U, pre-mod(mdg4)-V, pre-mod(mdg4)-W, pre-mod(mdg4)-X, pre-mod(mdg4)-Y, pre-mod(mdg4)-Z, prel, prg, Prim2, primo-1, Prip, PRL-1, Proc-R, prod, promL, Prosalpha2, Prosalpha3, Prosalpha4, Prosalpha5, Prosalpha6, Prosalpha7, Prosap, Prosbeta1, Prosbeta2, Prosbeta2R2,
Prosbeta5, Prosbeta6, Prosbeta7, Prp16, Prp19, Prp3, Prp31, Prp38, Prp39, Prp40, Prp5, Prp6, Prp8, Prtl99C, prtp, Prx2, Prx3, Prx4, Prx5, Prx6a, Prx6b, Prx6c, ps, Psa, Psc,
Psf1, Psf2, Psf3, Psi, psidin, Psn, psq, pst, Pstk, ptc, Pten, pths, Ptip, PTP-ER, Ptp10D, Ptp52F, Ptp61F, Ptp69D, Ptpa, Ptpmeg, Ptpmeg2, Ptth, Ptx1, Pu, puc,
puf, pug, pum, puml, Pur-alpha, Pus1, Pus10, Pus7, put, Pvf1, Pvf3, Pvr, px, Pxt, pyd, pygo, PyK, Pym, pyr, Pyroxd1, pzg, QIL1, qin, qkr54B, qkr58E-1,
qkr58E-2, qkr58E-3, qless, qm, qsm, qtc, r, r-l, r2d2, Rab1, Rab10, Rab11, Rab14, Rab18, Rab19, Rab2, Rab21, Rab23, Rab26, Rab27, Rab3-GAP, Rab30, Rab35, Rab39, Rab3GAP1,
Rab4, Rab40, Rab5, Rab6, Rab7, Rab8, Rabex-5, RabGGTa, RabGGTb, RabX1, RabX6, Rac1, Rac2, Rack1, Rad1, Rad17, Rad23, rad50, Rad51D, Rad60, Rae1, Raf, RAF2, RagA-B, RagC-D,
Rai1, Rala, RalGPS, Ran, Ranbp16, Ranbp21, RanBP3, RanBPM, RanGAP, ranshi, Rap1, Rap2l, RapGAP1, raptor, ras, Ras64B, Ras85D, raskol, rasp, Rassf, RASSF8, rau, Ravus, raw, rb,
Rb97D, Rbbp5, Rbcn-3A, Rbcn-3B, Rbf, Rbf2, Rbfox1, Rbm13, Rbp1, Rbp1-like, Rbpn-5, Rbsn-5, Rca1, Rcc1, Rcd-1, Rcd1, Rcd2, Rcd4, Rcd5, rdgA, rdgBbeta, rdx, Reck, RecQ4, RecQ5,
red, ReepA, ReepB, Reepl1, ref(2)P, Ref1, REG, Reg-2, Reg-5, Regnase-1, regucalcin, Remo, rempA, Rep, Reph, Reps, REPTOR, REPTOR-BP, retm, retn, Rev1, RfC3, RfC38, RfC4, RFeSP,
Rfk, Rfx, rg, Rga, Rgk1, Rgl, rgr, Rh3, Rh4, Rh5, Rhau, rhea, Rheb, rho-6, rho-7, Rho1, RhoGAP100F, RhoGAP15B, RhoGAP16F, RhoGAP19D, RhoGAP1A, RhoGAP54D, RhoGAP68F, RhoGAP71E, RhoGAP92B,
RhoGAP93B, RhoGAPp190, RhoGDI, RhoGEF3, RhoGEF4, RhoU, Ric, RIC-3, ric8a, Rich, rictor, Rif1, rig, Rilpl, Rim2, Rint1, RIOK2, Rip11, Ripalpha, rl, Rlb1, Rlip, RluA-2, Rm62, Rme-8,
RN-tre, RNASEK, RNaseX25, RNaseZ, Rnf11, Rnf146, RNF220, rngo, rnh1, rno, Rnp4F, RnpS1, RnrL, ro, robo1, robo2, Roc1a, Roc2, rod, Roe1, roh, Rok, rols, Root, Rop,
roq, row, Rox8, RPA1, Rpe, rpk, RpL10, RpL10Ab, RpL11, RpL12, RpL13, RpL13A, RpL14, RpL15, RpL17, RpL18A, RpL19, RpL21, RpL22, RpL23, RpL23A, RpL24, RpL24-like, RpL26, RpL27,
RpL27A, RpL28, RpL29, RpL3, RpL30, RpL31, RpL32, RpL34a, RpL34b, RpL35, RpL35A, RpL36, RpL36A, RpL37-1, RpL37A, RpL38, RpL39, RpL40, RpL41, RpL5, RpL6, RpL7, RpL7-like, RpL7A, RpL8,
RpL9, RpLP0, RpLP0-like, RpLP1, RpLP2, Rpn1, Rpn10, Rpn11, Rpn12, Rpn13, Rpn2, Rpn3, Rpn5, Rpn6, Rpn7, Rpn8, Rpn9, Rpp14a, Rpp20, Rpp21, Rpp25, Rpp30, RpS10a, RpS10b, RpS11,
RpS13, RpS14a, RpS14b, RpS15, RpS15Aa, RpS15Ab, RpS16, RpS17, RpS18, RpS19a, RpS19b, RpS2, RpS20, RpS21, RpS23, RpS24, RpS25, RpS26, RpS27, RpS27A, RpS28a, RpS28b, RpS29, RpS3, RpS30,
RpS3A, RpS4, RpS5a, RpS6, RpS7, RpS8, RpS9, Rpt1, Rpt2, Rpt3, Rpt3R, Rpt4, Rpt5, Rpt6, Rpt6R, Rrp1, Rrp4, Rrp42, Rrp46, Rrp47, Rrp5, Rrp6, Rs1, Rsbp15, Rsf1,
Rsph1, Rsph3, rswl, Rtc1, RtcB, Rtel1, rtet, Rtf1, RtGEF, Rtnl1, Rtnl2, rtv, Rubicon, rudhira, rumi, rump, rush, rut, rux, RYBP, S, S2P, S6k, S6kII, S6KL,
SA1, Sac1, Saf-B, Saf6, SAK, salm, salr, sals, Sam-S, SamDC, Samtor, san, Sans, Sap-r, Sap130, Sap30, Sap47, Sar1, Sara, Sarm, Sas-4, Sas-6, Sas10, sav, sax,
Saysd1, sba, Sbat, sbb, Sbds, Sbf, sbm, Sbp2, sbr, Sc2, SC35, scaf6, SCaMC, Scamp, SCAR, scaRNA:MeU5-C46, scaRNA:MeU5-G38, scat, SCCRO, SCCRO3, SCCRO4, Sce, sced, Scgalpha, Scgbeta,
schlank, Scm, scny, SCOT, ScpX, Scr, scra, scramb1, scrib, Scsalpha1, Scsalpha2, ScsbetaA, ScsbetaG, scu, scyl, sd, Sdc, Sdhaf3, SdhB, SdhBL, SdhC, SdhD, sds22, sdt, sea,
Sec10, Sec13, Sec15, Sec16, Sec20, Sec22, Sec23, Sec24AB, Sec24CD, Sec31, Sec6, Sec61alpha, Sec61beta, Sec61gamma, Sec63, Sec71, Sec8, Secp43, SecS, sei, Seipin, sel, SelG, SelR, SelT,
Sem1, Sema1a, Sema1b, Sema2a, senju, sens, Septin1, Septin4, Septin5, SERCA, Serinc, SerT, sesB, Sesn, Set, Set1, Set2, Set8, Setd3, Setx, SF1, SF2, Sf3a1, Sf3a2, Sf3b1,
Sf3b2, Sf3b3, Sf3b6, sfl, Sfmbt, Sfp24F, Sfp26Ad, Sfxn2, Sgf11, Sgf29, sgg, sgll, Sgs3, Sgs8, Sgt, Sgt1, SH3PX1, shams, Shark, Shawn, Shc, shd, shg, shi, Shmt,
shn, shop, shot, shrb, Shrm, shtd, shu, shv, sicily, sick, side-II, side-VII, SIDL, sif, sigmar, Sik2, Sik3, Sil1, sima, simj, Sin1, Sin3A, sina, sip1, sip3,
Sirt1, Sirt2, Sirt4, Sirt7, Sirup, siz, SK, skd, Ski6, SKIP, skl, Skp2, SkpA, SkpB, sktl, sky, sl, Slbp, Slc25A46a, Slc45-1, SLC5A11, Sld5, sle, slgA, Slh,
sli, Slik, slim, Slip1, SLIRP1, SLIRP2, sll, slmb, slmo, slo, slpr, Slu7, slv, slx1, smash, SmB, SMC1, SMC2, SMC3, SMC5, SMC6, SmD1, SmD2, SmD3, SmE,
smg, Smg5, Smg6, smid, Smn, smo, Smox, Smr, Sms, SMSr, Smu1, Smug, Smurf, Smyd3, Smyd4-1, Smyd4-4, Smyd5, SmydA-8, snama, Snap24, Snap29, Snapin, sncRNA:128, sncRNA:157, sncRNA:204,
sncRNA:641, sncRNA:649, sncRNA:CR43603, sncRNA:CR43701, snf, SNF4Agamma, Snm1, sno, Snoo, snoRNA:229, snoRNA:291, snoRNA:2R:9445205, snoRNA:2R:9445410, snoRNA:CG43051-a, snoRNA:gcl-a, snoRNA:Irbp-a, snoRNA:M, snoRNA:Me18S-A1576, snoRNA:Me18S-A469, snoRNA:Me18S-C1096, snoRNA:Me18S-C1366, snoRNA:Me18S-C1968, snoRNA:Me18S-C419, snoRNA:Me18S-G1620, snoRNA:Me18S-G1952,
snoRNA:Me28S-A1666a, snoRNA:Me28S-A2113, snoRNA:Me28S-A3407a, snoRNA:Me28S-A774a, snoRNA:Me28S-A774b, snoRNA:Me28S-C2645a, snoRNA:Me28S-C2645b, snoRNA:Me28S-C2645c, snoRNA:Me28S-C3227a, snoRNA:Me28S-C3227b, snoRNA:Me28S-G2173, snoRNA:Me28S-G3081a, snoRNA:Me28S-G3253, snoRNA:Me28S-G3255a, snoRNA:Me28S-G980, snoRNA:Me28S-U1848, snoRNA:Me28S-U2134a, snoRNA:Me28S-U2134b, snoRNA:Me28S-U3344a, snoRNA:MeU6-A47, snoRNA:Or-aca2, snoRNA:Or-aca4, snoRNA:Or-aca5, snoRNA:Or-CD11a, snoRNA:Or-CD11b,
snoRNA:Or-CD11c, snoRNA:Or-CD8, snoRNA:Psi18S-1086, snoRNA:Psi18S-1275, snoRNA:Psi18S-1295, snoRNA:Psi18S-1347a, snoRNA:Psi18S-176, snoRNA:Psi18S-920, snoRNA:Psi18S-996, snoRNA:Psi28S-1153, snoRNA:Psi28S-1175a, snoRNA:Psi28S-1232, snoRNA:Psi28S-2442a, snoRNA:Psi28S-2444, snoRNA:Psi28S-2562, snoRNA:Psi28S-2622, snoRNA:Psi28S-2626, snoRNA:Psi28S-2648, snoRNA:Psi28S-2949, snoRNA:Psi28S-3308, snoRNA:Psi28S-3342, snoRNA:SC35-b, snoRNA:U14:30Ea, snoRNA:U3:9B, snoRNA:U49:66Da,
snoRNA:U49:66Db, Snp, sNPF, Snr1, Snrk, snRNA:7SKa, snRNA:LU, snRNA:U1:95Ca, snRNA:U2:34ABb, snRNA:U4:39B, snRNA:U5:35D, snRNA:U5:63BC, snRNA:U6:96Ac, snRNP-U1-70K, snRNP-U1-C, SNRPG, Snx1, Snx16, Snx17, Snx21, Snx27, Snx3, Snx6, snz, so,
sob, Socs16D, Socs36E, Socs44A, Sod1, Sod2, sofe, sog, sol, solo, Son, sordd1, Sos, soti, Sou, sowah, Sox102F, Sox14, Sox15, Sox21b, SoxN, SP1173, sp3, spag, spartin,
spas, Spase12, Spase22-23, Spase25, Spc105R, Spc25, spd-2, spdi, SpdS, Spec2, spen, Spf45, spg, Spg7, spi, spict, spidey, spin, Spindly, spir, spirit, Sply, Spn, spn-A, spn-B,
spn-E, spn-F, Spn27A, Spn28Db, Spn43Aa, Spn55B, Spn77Bb, Spn88Ea, Spn88Eb, SPoCk, spoon, Spp, SppL, Spps, Spred, spri, Sps1, Sps2, Spt, Spt-I, Spt20, spt4, Spt5, Spt6, Spt7,
Sptz, Spx, spz6, sqh, Sqor, squ, sr, sra, Sras, Src42A, Src64B, SREBP, Srg3, srl, Srlp, Srp14, Srp19, Srp54, Srp54k, Srp68, Srp9, SrpRalpha, SrpRbeta, Srrm1, Srrm234,
srw, Srx, Sry-alpha, Sry-beta, Sry-delta, ss, Ssadh, Ssb-c31a, Ssdp, Sse, ssh, Ssl1, ssp, ssp2, ssp3, SsRbeta, Ssrp, sstn, Ssu72, ssx, sta, stac, Stam, stas, Stat92E,
stau, stc, stck, ste24a, step, sti, stil, Stim, Sting, Stip1, stl, stmA, Stoml2, strat, Strip, Strump, Stt3B, STUB1, sturkopf, stv, stwl, stx, sty, Su(dx), su(f),
Su(fu), Su(H), su(Hw), Su(P), su(sable), Su(Tpl), Su(var)2-10, Su(var)2-HP2, Su(var)205, Su(var)3-3, Su(var)3-7, su(w[a]), Su(z)12, Su(z)2, sub, subdued, sug, Sulf1, Sumo, sun, superdeath, Sur-8, Surf4, Surf6, sut1,
sut3, SuUR, Suv3, Svil, Svip, svp, svr, sw, swa, SWIP, Swip-1, swm, sws, Sws1, Swt1, Sxl, Syb, syd, Sym, Syn2, Synd, Synj, Syp, Syt12, Syt14,
Syx13, Syx16, Syx17, Syx18, Syx1A, Syx5, Syx6, Syx7, t-cup, T3dh, T48, Tab2, tacc, Taf1, Taf10, Taf10b, Taf11, Taf12, Taf13, TAF1B, TAF1C-like, Taf2, Taf3, Taf4, Taf5,
Taf6, Taf7, Taf8, Taf9, tai, Tailor, Tak1, tal-1A, tal-2A, tal-3A, tal-AA, Taldo, tamo, Tango10, Tango11, Tango2, Tango4, Tango5, Tango6, Tango9, tank, tant, Tao, Tapdelta, tara,
Targ1, Targ2, Targ3, Task6, Task7, Tasp1, tau, tay, Taz, Tb, Tbc1d15-17, Tbc1d22, TBC1D23, TBC1D5, TBC1d7, Tbc1d8-9, Tbcc, Tbce, Tbp, TBPH, Tcs3, Tcs4, Tcs5, Tcs6, Tctp,
Tdg, Tdrd3, tea, tef, tefu, Teh1, tej, temp, Ten-a, Ten-m, Tep3, Tep4, Tes, Tet, tex, TFAM, Tfb1, Tfb4, Tfb5, TfIIA-L, TfIIA-S, TfIIB, TfIIEalpha, TfIIEbeta, TfIIFalpha,
TfIIFbeta, TfIIS, Tg, Tgi, tgo, Tgs1, Tgt, TH1, THADA, THG, tHMG1, thoc5, thoc7, Thor, thr, ThrRS, Tie, tim, Tim10, Tim17b1, Tim23, Tim8, Tim9a, Tim9b, timeout,
tinc, tio, Tip60, Tis11, tko, tkv, Tlk, Tm1, TM9SF2, TM9SF3, TM9SF4, Tmem131, Tmem18, Tmem214, TMEM216, Tmem43, Tmem63, Tmep, Tmf, Tmhs, tmod, Tmtc3, Tmx3, tna, Tnks,
Tnpo, Tnpo-SR, Tob, toc, toe, tok, Toll-7, Tollo, Tom20, Tom40, Tom7, Tom70, Tomosyn, Top1, Top2, Top3alpha, Top3beta, Topors, tor, TORIP, Torsin, tos, tou, tow, TP53INP,
Tpc1, Tpi, TpnC73F, TppII, Tpr2, Tpst, Tpt, tra, tra2, Traf4, Traf6, tral, TRAM, Trap1, Trax, trbd, trc, Trc8, Treh, trem, Tret1-1, Trf, Trf2, Trf4-1, trh,
trio, Trissin, Trl, Trm1, Trm7-32, Trm7-34, Trmt112, Trmt6, Trmt61, tRNA:Ala-AGC-2-8, tRNA:Ala-CGC-1-2, tRNA:Ala-CGC-1-3, tRNA:Ala-TGC-1-1, tRNA:Arg-ACG-1-1, tRNA:Arg-ACG-1-3, tRNA:Arg-ACG-1-4, tRNA:Arg-TCG-1-1, tRNA:Arg-TCG-2-2, tRNA:Asp-GTC-1-4, tRNA:Asp-GTC-1-5, tRNA:Gly-GCC-1-13, tRNA:Gly-TCC-1-2, tRNA:His-GTG-1-2, tRNA:His-GTG-1-3, tRNA:Ile-AAT-1-2,
tRNA:Ile-AAT-2-1Psi, tRNA:iMet-CAT-1-4, tRNA:iMet-CAT-1-5, tRNA:Leu-CAA-2-3, tRNA:Leu-CAG-1-1, tRNA:Leu-TAA-2-1, tRNA:Leu-TAG-1-1, tRNA:Leu-TAG-1-2, tRNA:Lys-CTT-1-10, tRNA:Lys-CTT-1-5, tRNA:Met-CAT-1-1, tRNA:Phe-GAA-1-4, tRNA:Phe-GAA-1-5, tRNA:Pro-CGG-1-1, tRNA:Pro-CGG-2-3, tRNA:Pro-TGG-1-5, tRNA:Ser-AGA-3-2, tRNA:Ser-CGA-1-3, tRNA:Ser-GCT-1-1, tRNA:Ser-GCT-2-4, tRNA:Ser-GCT-2-5, tRNA:Ser-TGA-1-1, tRNA:Ser-TGA-2-1, tRNA:Thr-AGT-1-4, tRNA:Thr-CGT-1-3,
tRNA:Trp-CCA-2-2, tRNA:Trp-CCA-2-4, tRNA:Trp-CCA-2-6, tRNA:Tyr-GTA-1-7, tRNA:Tyr-GTA-1-8, tRNA:Val-CAC-1-1, trol, Trp1, Trpgamma, Trpm, TrpRS, TrpRS-m, trr, Trs20, trsn, trus, trx, Trx2, Trxr1, TrxT, Try29F, Ts, Tsc1, Tsen15, Tsen2,
Tsen34, Tsen54, tsh, Tsp26A, Tsp29Fb, Tsp39D, Tsp3A, Tsp42Ed, Tsp42Ee, Tsp47F, Tsp66E, Tsp86D, Tsp96F, Tsp97E, Tspo, tsr, Tsr1, tst, tsu, Ttc1, Ttc19, Ttc7, Ttd14, tth, Tti1,
ttk, TTLL12, TTLL4A, TTLL4B, TTLL5, ttm50, ttv, tty, tub, tud, Tudor-SN, tum, tun, Tusp, tw, tweek, twf, twin, twit, twr, tws, twz, Txl, tyf, tyn,
TyrRS, TyrRS-m, tzn, U2A, U2af38, U2af50, U3-55K, U4-U6-60K, Uba1, Uba2, Uba3, Uba4, Uba5, Ubc10, Ubc2, Ubc4, Ubc6, Ubc7, UbcE2H, UbcE2M, Ube3a, Ube4B, Ubi-p5E, Ubi-p63E, ubl,
UBL3, Ublcp1, Ubqn, Ubr1, Ubr3, Uch, Uch-L5, Uck, Ucp4A, udd, udt, Uev1A, Ufc1, Ufd1, Ufd4, Ufl1, Ufm1, Ufsp1, Ufsp2, UGP, Ugt301D1, Ugt303B2, Ugt316A1, Ugt35C1, Ugt35D1,
Ugt36A1, Ugt36F1, Ugt50B3, Uhg1, Uhg2, Uhg3, Uhg4, Uhg5, UK114, Ulp1, unc, Unc-115a, unc-119, unc-13, unc-4, unc-5, Unc-76, Unc50, uncNacbeta, und, unk, uno, Unr, Upf1, Upf2,
upSET, UQCR-11, UQCR-14, UQCR-6.4, UQCR-C1, UQCR-C2, UQCR-Q, uri, Urod, Uros1, Use1, Usf, ush, usp, Usp1, Usp10, Usp12-46, Usp14, Usp15-31, Usp16-45, Usp2, Usp20-33, Usp30, Usp32, Usp39,
Usp47, Usp5, Usp7, Usp8, Utx, Uvrag, Uxt, uzip, ValRS, ValRS-m, Vamp7, Vang, vap, Vap33, vari, vas, Vav, velo, Veneno, vers, vg, Vha100-1, Vha100-2, Vha13, Vha14-1,
Vha16-1, Vha16-5, Vha26, Vha36-1, Vha36-3, Vha55, Vha68-1, Vha68-2, VhaAC39-1, VhaAC45, VhaM9.7-a, VhaM9.7-b, VhaM9.7-c, VhaPPA1-1, VhaSFD, Vhl, viaf, vib, vig, vig2, vih, vimar, Vinc, vir, vlc,
Vlet, vls, Vmat, Vml, vnc, Vps13, Vps13B, Vps13D, Vps15, Vps16A, Vps16B, Vps2, Vps20, Vps24, Vps26, Vps28, Vps29, Vps33B, Vps35, Vps36, Vps39, Vps4, Vps45, Vps51, Vps52,
Vps53, Vps60, Vps8, vret, Vrp1, vsg, Vsp37A, Vsx1, Vsx2, Vta1, vtd, Vti1a, wac, wake, wap, wapl, wash, WASp, waw, Wbp2, wcd, wcy, wda, wdb, wde,
Wdfy2, wdn, wdp, Wdr24, Wdr33, Wdr37, Wdr59, Wdr62, WDR79, Wdr81, Wdr82, wds, wech, Wee1, wek, wfs1, wg, wge, wgn, whd, wisp, wit, wkd, wls, wmd,
wnd, Wnk, woc, wol, wrd, wrm1, wrm2, WRNexo, Wsck, wts, wuho, wus, Wwox, X11L, x16, Xbp1, Xe7, xit, XNP, Xpac, Xpc, Xpd, Xport-A, Xport-B, XRCC1,
Xrcc2, Xrp1, Xxylt, yata, yellow-f2, yellow-h, yem, Yeti, Yip1d1, yip2, yki, Ykt6, YL-1, YME1L, Yod1, Ype, yps, yrt, Ythdc1, Ythdf, ytr, yuri, z, Z600, Zaf1,
ZAP3, Zasp52, Zasp66, ZC3H3, Zcchc7, Zdhhc8, zf30C, zfh1, Zfrp8, Zif, Zip102B, Zip48C, Zip71B, Zip88E, Zip89B, Zip99C, ZIPIC, Zir, Ziz, Zmynd8, Zn72D, ZnT49B, ZnT63C, ZnT77C, ZnT86D,
zpg, Zpr1, zuc, Zw, Zw10, Zwilch, Zyx
